Neurodevelopmental Disorder with Microcephaly, Epilepsy, and Hypomyelination
Rattus norvegicus, Rat Genome Database disease ontology annotations

NEDMEHM is caused by compound heterozygous mutation in the MTHFS gene on chromosome 15q25. (OMIM)

Identifier: DOID:9000512
Synonyms: MTHFS-RELATED CONDITION; NEDMEHM
Parent terms: is a microcephaly; is a epilepsy; is a Neurodevelopmental Disorders; is a Hereditary Central Nervous System Demyelinating Diseases
Evidence codes: ISO sequence orthology

Genes annotated directly (1):
- Mthfs (methenyltetrahydrofolate synthetase): ISO from OMIM
